Organism: Homo sapiens
Source: Enrichr library Azimuth 2023
Set type: marker genes of a cell type
Resource: https://azimuth.hubmapconsortium.org/

Genes (9):
AC005042.5, FAM163A, FOXN1, LY75, MIR205HG, NEURL2, PAX1, PRSS16, TBATA

Set: Fetal Development-L2-Thymus-Thymic Epithelial Cells
